Organism: Saccharomyces cerevisiae
Source: TFLink, small- and large-scale evidence

Targets (1):
- GAC1 (protein phosphatase regulator GAC1)

Transcription factor: SPO11 (DNA topoisomerase (ATP-hydrolyzing))
